ABCC9 (Homo sapiens): relations recorded in curated interaction databases

ABCC9 interacts with ABCC8 (BioGRID) [PMID 33961781]; CREBBP (HPRD) [PMID 12189208]; EEF1G (IntAct/BioGRID/HPRD) [PMID 16189514]; EP300 (HPRD) [PMID 12189208]; GET1 (HPRD) [PMID 12189208]; HNF1A (BIND) [PMID 14988562]; HSPB2 (IntAct/BioGRID) [PMID 26465331]; KCNJ11 (IntAct/HPRD) [PMID 10093054, 23587463]; KCNJ8 (HPRD) [PMID 11007308]; LDHA (BioGRID/HPRD) [PMID 12145195]; MED1 (HPRD) [PMID 12189208]; MED24 (HPRD) [PMID 12189208]; NCOA1 (HPRD) [PMID 12189208]; NCOA6 (HPRD) [PMID 12189208]; PPARA (HPRD) [PMID 12189208]; PPARGC1A (HPRD) [PMID 12189208]; STX1A (HPRD) [PMID 15339904]; TGS1 (HPRD) [PMID 12189208].
ABCC9 is in a complex with KCNJ11 (IntAct/CORUM) [PMID 9382894, 9831708, 14681455, 18079561, 19079561, 20086079 and 1 more].